# MRPL15

Organism: Homo sapiens
Source: Enrichr library huMAP
Set type: proteins that physically interact with the named protein or belong to its complex
Resource: http://proteincomplexes.org/

Genes (46):
GADD45GIP1 MRPL10 MRPL11 MRPL12 MRPL13 MRPL14 MRPL16 MRPL17 MRPL18 MRPL19 MRPL2 MRPL20 MRPL21 MRPL22 MRPL23 MRPL24 MRPL27 MRPL28 MRPL3 MRPL30 MRPL32 MRPL33 MRPL34 MRPL35 MRPL37
MRPL38 MRPL39 MRPL4 MRPL40 MRPL41 MRPL43 MRPL46 MRPL47 MRPL48 MRPL50 MRPL51 MRPL52 MRPL53 MRPL54 MRPL55 MRPL57 MRPL58 MRPL9 MRPS18A MTERF3 NGRN
